axial mesoderm development
Gallus gallus, Gene Ontology annotations

The process whose specific outcome is the progression of the axial mesoderm over time, from its formation to the mature structure. The axial mesoderm includes the prechordal mesoderm and the chordamesoderm. It gives rise to the prechordal plate and to the notochord.

Identifier: GO:0048318
Parent terms: is a mesoderm development
Aspect: biological process
Evidence codes: IEA electronic annotation

Genes annotated directly (1):
- ZIC3 (Zic family member 3): involved in, IEA
